# RNA polymerase inhibitor activity

Organism: Canis lupus familiaris
Source: Gene Ontology annotations
Aspect: molecular function
Evidence codes: IEA electronic annotation

Binds to and stops, prevents or reduces the activity of RNA polymerase.

Genes annotated directly (5):
- NELFCD (negative elongation factor complex member C/D): contributes to, IEA
- NELFA (negative elongation factor complex member A): contributes to, IEA
- UVSSA (UV stimulated scaffold protein A): enables, IEA
- SUPT4H1 (SPT4 homolog, DSIF elongation factor subunit): contributes to, IEA
- PPP1R15A (protein phosphatase 1 regulatory subunit 15A): enables, IEA

Identifier: GO:0140870
Parent terms: is a enzyme inhibitor activity
